Organism: Homo sapiens
Source: miEAA, miRTarBase mature

microRNAs (61):
- hsa-miR-4318
- hsa-miR-1-3p
- hsa-miR-192-5p
- hsa-miR-615-3p
- hsa-miR-26a-5p
- hsa-miR-548at-5p
- hsa-miR-7515
- hsa-miR-8087
- hsa-miR-383-5p
- hsa-miR-1185-1-3p
- hsa-let-7b-3p
- hsa-miR-23b-3p
- hsa-miR-6755-3p
- hsa-miR-4635
- hsa-miR-6126
- hsa-miR-877-3p
- hsa-miR-196b-5p
- hsa-miR-155-5p
- hsa-miR-5187-3p
- hsa-miR-632
- hsa-miR-892a
- hsa-miR-7111-3p
- hsa-let-7f-1-3p
- hsa-miR-409-3p
- hsa-miR-6864-5p
- hsa-miR-4789-5p
- hsa-miR-106b-5p
- hsa-let-7f-2-3p
- hsa-miR-484
- hsa-let-7a-3p
- hsa-miR-6809-3p
- hsa-miR-324-3p
- hsa-miR-561-3p
- hsa-miR-142-5p
- hsa-miR-21-5p
- hsa-miR-7849-3p
- hsa-miR-1231
- hsa-miR-98-3p
- hsa-miR-4753-3p
- hsa-miR-1250-3p
- hsa-miR-4475
- hsa-miR-33a-3p
- hsa-miR-3179
- hsa-miR-4666a-3p
- hsa-miR-4693-5p
- hsa-miR-153-5p
- hsa-miR-4427
- hsa-miR-5590-3p
- hsa-miR-7161-5p
- hsa-miR-4768-5p
- hsa-miR-6833-3p
- hsa-miR-324-5p
- hsa-miR-300
- hsa-miR-548u
- hsa-miR-4680-3p
- hsa-miR-4288
- hsa-miR-193b-3p
- hsa-miR-1185-2-3p
- hsa-miR-215-5p
- hsa-miR-5694
- hsa-miR-381-3p

microRNA set: MSH6
